promoter-enhancer loop anchoring activity
Canis lupus familiaris, Gene Ontology annotations

Bridging together two cis-regulatory elements, colloquially referred to as promoters and/or enhancers, holding two loop anchors together to maintain a chromatin loop.

Identifier: GO:0140585
Synonyms: enhancer-promoter loop anchoring activity
Parent terms: is a chromatin loop anchoring activity
Aspect: molecular function
Evidence codes: IEA electronic annotation

Genes annotated directly (2):
- MSL2 (MSL complex subunit 2): enables, IEA
- RUVBL2 (RuvB like AAA ATPase 2): enables, IEA
